Organism: Homo sapiens
Source: Enrichr library Rare Diseases AutoRIF Gene Lists
Set type: genes associated with a disease
Resource: https://amp.pharm.mssm.edu/geneshot/

Genes (170):
ABO, ACE, ACR, ADA, ADA2, AGA, AHR, AIDA, AIP, ANG, APCS, APOL1, APP, AQP4, AUH, BAD, BAK1, BAX, BCR, BDNF, BID, BOLL, C2, C3, C5,
CA2, CAD, CAPS, CAPS2, CAST, CD163, CD19, CD28, CD34, CD4, CD68, CEL, CFP, CGN, CHIA, CIC, CLC, CLCN5, CNTF, COIL, COL3A1, CPM, CRP, CTLA4, CTNS,
CX3CL1, CX3CR1, CXCR3, CYP1A1, DR1, ECD, EGFR, F2, FAS, FASLG, FGF2, FH, FIP1L1, FRY, G6PC3, GAL, GCA, GDNF, GFI1, GFRA1, GPI, HAL, HAX1, HLA-A, HLA-B,
HLA-DRB1, HLA-DRB4, HP, ICAM1, IDE, IFIH1, IHH, IL10, IL15, IL6, INA, IRF3, ITCH, IVD, JAGN1, KIT, KL, KY, LAMTOR2, LARS1, LAT, LCT, LEPR, LIF, LPA,
LTA, MAL, MARCO, MARS1, MCC, MEFV, MIF, MIP, MPO, MSN, MT1H, MTHFR, MVD, MXD1, MYC, NGF, NMS, NOD1, NOD2, NODAL, NOS3, NPPB, PAH, PALM, PAM,
PDGFRA, PELO, PIP, PKD2, PNP, POLE, POLI, POMC, POR, PRKN, PRL, PTGS2, RAN, REN, RET, SAA1, SAMHD1, SHH, SLA, SRI, SSB, SST, STAR, STAT3, TADA2A,
TF, TGFB1, THY1, TLR1, TLR2, TLR3, TLR4, TLR5, TLR6, TLR7, TLR8, TLR9, TNF, TRH, TTPA, TUB, VEGFA, VPS13B, VPS45, VWF

Set: Periarteritis nodosa
